Structure: lamina tangential neuron
Species: Drosophila melanogaster
Database: Alliance of Genome Resources curated wild-type expression
Description: Tangential neuron of the optic lobe that projects and arborizes along the plane of one or more layers of the lamina.
Identifier: FBbt:00003745
Parent terms: is a optic lobe tangential neuron

Genes expressed here (2):
- ChAT (Choline acetyltransferase): (adult stage, in situ reporter) PMID:18464935
- GABA-B-R2 (metabotropic GABA-B receptor subtype 2): (adult stage, immunohistochemistry) PMID:18464935
